# leukocyte mediated immunity

Organism: Homo sapiens
Source: miEAA, miRPathDB GO Biological process mature

microRNAs (9):
- hsa-miR-34a-5p
- hsa-miR-133b
- hsa-miR-30a-5p
- hsa-miR-324-3p
- hsa-miR-146a-5p
- hsa-miR-10a-5p
- hsa-miR-155-5p
- hsa-miR-451a
- hsa-miR-133a-3p
